Organism: Homo sapiens
Source: Alliance of Genome Resources disease annotations
Evidence codes: IAGP association of genotype and phenotype

Associated genes (1):
- HBB: implicated, IAGP PMID:2239966

Disease: hemoglobin C disease
A disease characterized by compensated hemolysis with a normal hemoglobin level or a mild to moderate anemia. There may be intermittent abdominal discomfort, splenomegaly, and slight jaundice.
Identifier: DOID:2859
Synonyms: Hb-C disease; hemoglobin C; hemoglobin C diseases
Parent terms: is a hemoglobinopathy
